Transcription factor: ATF4 (activating transcription factor 4)
Species: Homo sapiens
Database: ChEA3 tissue library, colon
Content: genes co-expressed with the factor in samples of this tissue

Co-expressed genes (300):
SLC3A2, MTHFD2, WDR45B, YARS1, PSAT1, AARS1, UBC, RSL24D1, NGRN, MARS1, CBX4, EIF3E, RPL24, PPP2CA, MORF4L2, HSPA5, ASNS, RPL12, RPL11, DVL1, ETF1, HNRNPA0, SRSF9, ERICH2, RPS20,
RPL7, SRSF7, SHMT2, CSNK1E, SRF, RPL27, PSMB4, MAFG, UBE2Z, EIF3D, RPL14, CNBP, EIF2A, NRDC, EIF3L, GANAB, RPS27A, LTAP1, NENF, NAXD, H3-3B, RPL6, RPS2P5, SRSF3, PHGDH,
BRD2, TGIF1, PEX5, TIMM44, BOD1, XPOT, DDIT3, RPS15A, TOMM20, UBE2H, TNFRSF10B, FBXO10, MTCH1, EIF3I, IARS1, ERRFI1, RPL9P8, HMGXB3, ERH, MLF2, DAP3, RPL30, RPS2, PJVK, RPS25,
CCT2, BUD23, TIMM17A, RPS17, TAF7, RPL22, SNRPB, RPS7, TARS1, YTHDF1, CSNK2A1, CCT4, PHC2, FAM168B, EEF1B2, EIF2S2, ALKBH5, ATXN10, ASXL1, EIF4A3, PGAM1, RNMT, RNF187, EIF2B5, YME1L1,
RPL35A, HAX1, PRNP, RP11-697E2.6, RPL15, RPL18, DYNLL2, CDK4, HEXIM1, GTF2F1, KCTD15, CHTF8, RP11-495P10.9, HDGF, GLO1, CUEDC1, KAT2A, TRAF4, DXO, UTP18, RBCK1, NOP2, INPPL1, KARS1, ENTR1,
GPT2, RPL5, GARS1, PYGO2, MBD3, CD2BP2, CDV3, SOCS7, LAMA5, PTDSS2, WDR6, ZNF598, TNPO2, NIPA1, PHLDA1, TRIB3, ZNF204P, CCNB1IP1, RING1, LMNA, SRP68, H1-0, DAZAP1, NFKBIL1, SLC25A28,
RPL29, ARFGAP1, LRRC75A, EEF1A1, RPS12, KHDRBS1, POFUT2, MRFAP1, BTF3, RPL31, DESI2, RPL26, DVL2, IER2, PRDX1, RPL19, SET, RPL36A, PTPN11, CHAC1, RHOB, HDAC3, MAP2K1, RPS3A, NAP1L4,
CDC34, TSEN15, DDIT4, RAN, RPS23, RPL8, EIF5, SLC25A25, MIS12, TCP1, RSL1D1, SMG5, YRDC, AGAP3, TCF3, RAD23B, EGR1, PSMD3, DDX42, DPP7, EPRS1, PSMD13, SEC61B, AEN, H1-10,
UBA2, ULBP1, SENP3, PI4K2A, SRRT, CCT7, NFIL3, SARS2, SLC7A5, FAU, RBM10, RCC2, AKIRIN1, RPRD1A, PGBD1, PIP4K2B, PABPC1L, SLC41A1, PABPC1, ERI3, MTSS2, PPP1R15A, SEC61A1, SLC35B2, ATAD1,
HNRNPDL, EIF3G, ADPRS, RPS10, ZNF670, RP11-564D11.3, ELAVL1, RPL37A, EIF2S3, CCT8, ARPP19, ACAP3, ZNF146, RPS6, TPT1, LSM14B, ZNF48, SARS1, SRP72, MOGS, WDR5, PHF1, EIF2S1, RPL9P29, CHD4,
CDC25C, PTPA, FARSA, THOC6, DCTN4, CUL7, PHF10, TMX2P1, RFNG, SLC4A2, GNL1, ABCE1, KMT5A, SLBP, LYG1, MRPS18B, HSPD1, ATF3, RBM4, LIF, LONP1, VKORC1, PRH1-PRR4, PMAIP1, DDX21,
PIM3, AKT1, ATP6V1E2, GPAT4, HDHD5, USP5, DNAJC8, RPL4, ST13, BZW1, CDC37, OTUB2, ILF2, PTBP1, GOT1, DUSP4, DHX9, RPSA, SCRIB, RNPS1, TOMM70, RP11-1212A22.4, FZD6, BAG6, CNTROB
